GO term: ornithine transport
Species: Homo sapiens
Database: Gene Ontology annotations
Description: The directed movement of ornithine, 2,5-diaminopentanoic acid, into, out of or within a cell, or between cells, by means of some agent such as a transporter or pore.
Identifier: GO:0015822
Parent terms: is a amino acid transport; is a carboxylic acid transport; is a nitrogen compound transport
Child terms with annotated genes: L-ornithine transmembrane transport (6)
Aspect: biological process
Evidence codes: IDA direct assay; IEA electronic annotation; IMP mutant phenotype

Genes annotated directly (4):
- SLC25A29 (solute carrier family 25 member 29): involved in, IDA PMID:24652292
- SLC7A1 (solute carrier family 7 member 1): involved in, IMP (occurs in retinal pigment epithelial cell; has target start location external side of plasma membrane; has target end location cytoplasmic side of plasma membrane; part of amino acid import across plasma membrane) PMID:17197568; IEA
- SLC7A3 (solute carrier family 7 member 3): involved in, IEA
- SLC7A6 (solute carrier family 7 member 6): involved in, IMP (occurs in retinal pigment epithelial cell; has target start location external side of plasma membrane; has target end location cytoplasmic side of plasma membrane; part of amino acid import across plasma membrane) PMID:17197568

Further genes annotated to more specific terms (3):
SLC25A2, SLC25A15, SLC7A2
